HIF-prolyl hydroxylase (HPH)
Therapeutic Target Database, successful target



Drugs by highest clinical status
Approved: Ciclopirox (modulator)
Phase 3: AKB-6548 (modulator); JTZ-951 (modulator); BAY 853934
Phase 2: FG-2216 (modulator)
Phase 1: DS-1093 (modulator); ZYAN1
Preclinical: JNJ-42905343
